Hipposideros armiger terasensis: curated Gene Ontology annotations
Source: UniProt-GOA
Evidence codes: ISS sequence or structural similarity

mitochondrial inner membrane (cellular component, GO:0005743)
- MT-ND1 (NADH-ubiquinone oxidoreductase chain 1): located in, ISS

mitochondrial electron transport, NADH to ubiquinone (biological process, GO:0006120)
- MT-ND1: involved in, ISS

mitochondrial respiratory chain complex I assembly (biological process, GO:0032981)
- MT-ND1: involved in, ISS

NADH dehydrogenase (ubiquinone) activity (molecular function, GO:0008137)
- MT-ND1: enables, ISS
